# Macrophage Skin Mouse

Organism: Mus musculus
Source: Enrichr library CellMarker 2024
Set type: marker genes of a cell type
Resource: http://bio-bigdata.hrbmu.edu.cn/CellMarker/

Genes (71):
- Adap2 (ArfGAP with dual PH domains 2)
- Aif1 (allograft inflammatory factor 1)
- Apoc1 (apolipoprotein C-I)
- C1qa (complement component 1, q subcomponent, alpha polypeptide)
- C1qb (complement component 1, q subcomponent, beta polypeptide)
- C1qc (complement component 1, q subcomponent, C chain)
- C3ar1 (complement component 3a receptor 1)
- C5ar1 (complement component 5a receptor 1)
- Ccr1 (C-C motif chemokine receptor 1)
- Cd14 (CD14 antigen)
- Cd163 (CD163 antigen)
- Cd300e (CD300E molecule)
- Cd68 (CD68 antigen)
- Cd86 (CD86 antigen)
- Cel (carboxyl ester lipase)
- Clec7a (C-type lectin domain family 7, member a)
- Csf1r (colony stimulating factor 1 receptor)
- Csf3r (colony stimulating factor 3 receptor)
- Cxcl16 (C-X-C motif chemokine ligand 16)
- Emilin2 (elastin microfibril interfacer 2)
- F13a1 (coagulation factor XIII, A1 subunit)
- Fcer1g (Fc receptor, IgE, high affinity I, gamma polypeptide)
- FCGR1A
- Fcgr2b (Fc receptor, IgG, low affinity IIb)
- Fcgr4 (Fc receptor, IgG, low affinity IV)
- Fgl2 (fibrinogen-like protein 2)
- Fgr (FGR proto-oncogene, Src family tyrosine kinase)
- Fpr1 (formyl peptide receptor 1)
- Glul (glutamate-ammonia ligase)
- Gpx1 (glutathione peroxidase 1)
- Hck (Hck proto-oncogene, Src family tyrosine kinase)
- Hk3 (hexokinase 3)
- Ifit1 (interferon-induced protein with tetratricopeptide repeats 1)
- Igsf6 (immunoglobulin superfamily, member 6)
- Il18 (interleukin 18)
- Il4i1 (interleukin 4 induced 1)
- Itgam (integrin alpha M)
- Itgax (integrin alpha X)
- Lrrc25 (leucine rich repeat containing 25)
- Lst1 (leukocyte specific transcript 1)
- Mafb (MAF bZIP transcription factor B)
- Gck (glucokinase)
- Ms4a4a (membrane-spanning 4-domains, subfamily A, member 4A)
- Msr1 (macrophage scavenger receptor 1)
- Ncf2 (neutrophil cytosolic factor 2)
- Ninj1 (ninjurin 1)
- Nlrp3 (NLR family, pyrin domain containing 3)
- Npl (N-acetylneuraminate pyruvate lyase)
- Olr1 (oxidized low density lipoprotein (lectin-like) receptor 1)
- Pilra (paired immunoglobin-like type 2 receptor alpha)
- Plaur (plasminogen activator, urokinase receptor)
- Plbd1 (phospholipase B domain containing 1)
- Plin2 (perilipin 2)
- Ptafr (platelet-activating factor receptor)
- Rab20 (RAB20, member RAS oncogene family)
- Rin2 (Ras and Rab interactor 2)
- Rnf144b (ring finger protein 144B)
- Rsad2 (radical S-adenosyl methionine domain containing 2)
- Spp1 (secreted phosphoprotein 1)
- Siglec1 (sialic acid binding Ig-like lectin 1, sialoadhesin)
- Slamf8 (SLAM family member 8)
- Slc11a1 (solute carrier family 11 (proton-coupled divalent metal ion transporters), member 1)
- Slc31a2 (solute carrier family 31, member 2)
- Slc7a7 (solute carrier family 7 (cationic amino acid transporter, y+ system), member 7)
- Slco2b1 (solute carrier organic anion transporter family, member 2b1)
- Tbxas1 (thromboxane A synthase 1, platelet)
- Tlr2 (toll-like receptor 2)
- Tnfsf13 (tumor necrosis factor (ligand) superfamily, member 13)
- Tymp (thymidine phosphorylase)
- Tyrobp (TYRO protein tyrosine kinase binding protein)
- Vsig4 (V-set and immunoglobulin domain containing 4)
